Organism: Homo sapiens
Source: Enrichr library Orphanet Augmented 2021
Set type: genes associated with a disease
Resource: http://www.orphadata.org/

Genes (101):
- S100A7 (S100 calcium binding protein A7)
- FGFBP1 (fibroblast growth factor binding protein 1)
- LCE1B (late cornified envelope 1B)
- DUOXA1 (dual oxidase maturation factor 1)
- KPLCE (KPRP N-terminal and LCE C-terminal like protein)
- SPRR3 (small proline rich protein 3)
- SERPINB4 (serpin family B member 4)
- ATP5MC1P6 (ATP synthase membrane subunit c locus 1 pseudogene 6)
- KRT16P5 (keratin 16 pseudogene 5)
- SLC10A6 (solute carrier family 10 member 6)
- RPTN (repetin)
- DSG1 (desmoglein 1)
- S100A2 (S100 calcium binding protein A2)
- IL38 (interleukin 38)
- KLK5 (kallikrein related peptidase 5)
- SPRR2G (small proline rich protein 2G)
- CALML3 (calmodulin like 3)
- GPR87 (G protein-coupled receptor 87)
- TMPRSS11F (transmembrane serine protease 11F)
- KRT16P6 (keratin 16 pseudogene 6)
- SPRR1B (small proline rich protein 1B)
- KLK13 (kallikrein related peptidase 13)
- SPRR1A (small proline rich protein 1A)
- CALML5 (calmodulin like 5)
- GRHL3 (grainyhead like transcription factor 3)
- KPRP (keratinocyte proline rich protein)
- A2ML1 (alpha-2-macroglobulin like 1)
- PKP1 (plakophilin 1)
- CRCT1 (cysteine rich C-terminal 1)
- IL36RN (interleukin 36 receptor antagonist)
- KRTDAP (keratinocyte differentiation associated protein)
- SPRR2A (small proline rich protein 2A)
- IL36G (interleukin 36 gamma)
- LCE3D (late cornified envelope 3D)
- SPRR2D (small proline rich protein 2D)
- KRT78 (keratin 78)
- CAPNS2 (calpain small subunit 2)
- KRT16P4 (keratin 16 pseudogene 4)
- KRT9 (keratin 9)
- LGALS7 (galectin 7)
- FAM25A (family with sequence similarity 25 member A)
- CERS3 (ceramide synthase 3)
- SPRR2B (small proline rich protein 2B)
- WFDC5 (WAP four-disulfide core domain 5)
- COL17A1 (collagen type XVII alpha 1 chain)
- RNASE7 (ribonuclease A family member 7)
- KRT6B (keratin 6B)
- LY6D (lymphocyte antigen 6 family member D)
- FOXN1 (forkhead box N1)
- IGFL1 (IGF like family member 1)
- DSG3 (desmoglein 3)
- TP63 (tumor protein p63)
- GJB5 (gap junction protein beta 5)
- GJB3 (gap junction protein beta 3)
- KRT16 (keratin 16)
- SERPINB5 (serpin family B member 5)
- KRT75 (keratin 75)
- LCE3E (late cornified envelope 3E)
- GSDMC (gasdermin C)
- SLURP1 (secreted LY6/PLAUR domain containing 1)
- CLCA2 (chloride channel accessory 2)
- SPRR2E (small proline rich protein 2E)
- DSC3 (desmocollin 3)
- GJB4 (gap junction protein beta 4)
- PNLIPRP3 (pancreatic lipase related protein 3)
- KRT16P3 (keratin 16 pseudogene 3)
- S100A7A (S100 calcium binding protein A7A)
- PGLYRP4 (peptidoglycan recognition protein 4)
- SERPINB13 (serpin family B member 13)
- PGLYRP3 (peptidoglycan recognition protein 3)
- PLA2G4E (phospholipase A2 group IVE)
- KRT15 (keratin 15)
- CRNN (cornulin)
- CDSN (corneodesmosin)
- TRIM29 (tripartite motif containing 29)
- LGALS7B (galectin 7B)
- FAM25BP (family with sequence similarity 25 member B, pseudogene)
- CWH43 (cell wall biogenesis 43 C-terminal homolog)
- KLK8 (kallikrein related peptidase 8)
- SCEL (sciellin)
- IVL (involucrin)
- HEPHL1 (hephaestin like 1)
- IL20RB (interleukin 20 receptor subunit beta)
- ALDH3B2 (aldehyde dehydrogenase 3 family member B2)
- LIPK (lipase family member K)
- SBSN (suprabasin)
- SACK1C (scaffolding CK1 anchoring protein C)
- SERPINB12 (serpin family B member 12)
- LCE1C (late cornified envelope 1C)
- KRT17 (keratin 17)
- KRT6C (keratin 6C)
- KRT5 (keratin 5)
- SERPINB3 (serpin family B member 3)
- ADGRF4 (adhesion G protein-coupled receptor F4)
- KRT14 (keratin 14)
- TMPRSS11E (transmembrane serine protease 11E)
- KLK9 (kallikrein related peptidase 9)
- KRT6A (keratin 6A)
- SDR9C7 (short chain dehydrogenase/reductase family 9C member 7)
- SPRR4 (small proline rich protein 4)
- RAET1L (retinoic acid early transcript 1L)

Gene set: Autosomal dominant focal non-epidermolytic palmoplantar keratoderma with plantar blistering ORPHA:402003
